Therapeutic Target Database, clinical trial target

Drugs by highest clinical status
Phase 2: PNT-2258
Phase 1/2: Beclanorsen
Phase 1: BP1002
Investigative: G3139 + Thalidomide; G3139 + Irinotecan; G3139 + G-CSF; G3139 + Fludarabine; BP-100-1.02; G3139 + Paclitaxel; G3139 + Dexamethasone; G3139 + Dacarbazine; G3139 + cytarabine (ARA-C)

Function: Regulates cell death by controlling the mitochondrial membrane permeability. Appears to function in a feedback loop system with caspases. Inhibits caspase activity either by preventing the release of cytochrome c from the mitochondria and/or by binding to the apoptosis-activating factor (APAF-1). May attenuate inflammation by impairing NLRP1-inflammasome activation, hence CASP1 activation and IL1B release. Suppresses apoptosis in a variety of cell systems including factor-dependent lymphohematopoietic and neural cells.
Class: mRNA target
Synonyms: Bcl-2 (mRNA); Apoptosis regulator Bcl-2 (mRNA)
Gene: BCL2
Target: BCL-2 messenger RNA (BCL2 mRNA)
